NKX2-8 (NK2 homeobox 8)
Homo sapiens, ChEA3 tissue library, upper GI

Content: genes co-expressed with the factor in samples of this tissue

Co-expressed genes (300):
RP11-177C12.1 PRMT3 VDR MYBBP1A ALOXE3 CYP4F11 U91328.2 MAP3K9 SPMAP2 SH2D5 TAS1R3 HRNR CDH16 RP4-576H24.2 CTC-518B2.8 PFAS RP4-576H24.4 BNC1 ARTN P2RY2 RP11-490H24.5 SLC7A1 CYP2D6 USP18 SNX18P7
AC112497.1 RP11-45M22.4 EWSR1 TEPSIN ENTPD7 FOXE1 GUCY2D FERMT1 ACAP3 CLIC3 NECTIN1 RXRA UCK2 RNF224 VAPB IRAK1 LTBR SLC22A23 GDF7 HELZ2 DENND10P1 AC069282.6 RP11-12A20.4 CAP1P2 AC004951.5
WNT7B ACTL10 RGS9BP KLK6 SETP5 PES1 H2AC4 NPM1P34 NDOR1 BRAT1 NACC1 SDR42E1 CTC-281F24.5 HS3ST3A1 HINT3 ALOX12B CICP3 A4GALT DNAJB12 RP11-20I23.3 ARHGAP23 PCNPP5 SLC46A2 RPS6KA4 RP11-296P7.4
EDEM1 RARG RP11-599B13.9 CHCHD4P3 ADCY3 TTLL11 GSTP1P1 AC125238.2 SCUBE2 RPL7A CAMSAP1 VDAC2P3 MTND6P2 RP4-539M6.18 SPRR2F COL17A1 AKR1B10P1 SACK1H RP5-1055C14.6 ING5 RP11-392A14.9 BNIP3P4 SCD SPRR2G TPI1P3
SLFNL1 SPRR4 AC006539.3 CLNS1AP1 DNAJC5 CDH3 NDST1 SMURF2 CELSR2 IRF3 CYP2A6 C10orf105 BX255923.2 FOXM1 SNX18P12 NEK8 S100A7A TNS4 FASN ADGRF3 FASTKD4 RPL4 PACSIN3 ZC2HC1B EIF4A1
CAPN1 RPSAP55 H2AC11 HASPIN RP11-262H14.5 CDC25B HOXD11 SSTR5 ZNF133 ACACA VAX2 PTGES3P1 RP11-397P13.6 HMX1 NEK2P4 PRAG1 SLC9A3P2 EIF5A FTH1P21 CBX3P9 GAPDHP49 SIT1 FZD6 C6orf132 CS
HLA-G BMAL2 DUX4L26 AMBRA1 RPS2 MICALL1 PKM RPL3 TMEM45B AC009506.2 CENPCP1 ABCF2P1 XXBAC-BPG111L9.8 RP11-989E6.13 KRT27 HMGN1P36 AJUBA TEX19 NUP210 XRCC6P2 FUNDC2P2 RNF31 CH17-39B16.2 PLXNA1 AHCY
GJA3 EGFR MTSS2 DOCK11P1 GS1-124K5.10 HOXD12 CCDC71 ULBP3 RP5-961K14.1 HOXB1 AC003682.17 CLCP2 ALX4 PAX7 KCNC3 DUSP5P1 CENPB AL021546.6 ARF3 ABHD17AP4 LHX3 RP11-146E13.5 RP11-1166P10.8 MTND5P2 C19orf48P
SLC25A5P5 ITGB4 MMP14 EIF4G1 FBXL19 UBE2D3P2 GEMIN8P4 TIGD3 ADCY7 LMNB1 EIF4G2 C1QL4 EIF3B GATB RFWD3 SLC23A2 IFFO2 GALNT14 HSPA8P8 SLC16A11 YWHAZP2 ATP2A2 TLX1 ANKRD52 SAPCD2
KRT9 RP11-493G17.4 ALG1L6P TSSK6 SSU72L5 EPHA2 YBX1P2 STEAP3 IQCJ-SCHIP1 KRT74 RP11-5P18.10 SSU72L2 WNT3A FAM201B TBC1D2 RP1-317E23.6 CEMIP POLR2A SRP9P1 CCT5 LAMA5 SOX15 EIF4H POTEF ITGA6
SPCS2P4 YWHAG PLS3 DLST MTX1LP HOXD13 RP11-390P2.2 CELSR1 HNRNPA3P7 PSPHP1 HOXC10 PYGL FAM204BP P2RX5 KRT8P14 ANXA2P1 H2BC17 VOPP1 PADI3 SENP3 MYBL2 ATP1A1 INCENP EXTL3 PLK1
ZPR1 ATXN2L DUSP7 FAM53A G6PD H2AC12 RP11-603B24.2 HNRNPA3P12 EYA2 HSPE1P3 CNOT1 WNT10A CTBP2P8 PPIAP9 RANP1 RAPGEF1 CRYBB2 CCT6A RP11-603J24.9 HOXC13 PAK6 TMEM250 SERPINB5 SF3B3 CHCHD2P8
